# PMC9441936-Table 1.docx-0-KMT2A KMT2A

Organism: Homo sapiens
Source: Enrichr library Rummagene transcription factors
Set type: gene sets mined from supplementary tables of open-access papers
Resource: https://rummagene.com/

Genes (38):
ELOC PIK3CG MAPK3 PIK3C3 LYN PIK3CB MAP3K1 KMT2C NSD1 PHOX2B LATS2 MED12 PIK3CD MAGI2 LATS1 PIK3C2B NOTCH4 PIK3R2 PGR MAP2K4 LRRK2 SPTA1 LMO1 PIK3C2G MALT1
LRP1B PIK3R1 NPM1 LZTR1 KMT2B VEGFA PIK3R3 MAP3K13 MCL1 MAP3K14 KNSTRN MAPK1 KMT2D

Study: PMC9441936
